Organism: Drosophila melanogaster
Source: FlyEnrichr library GO Biological Process GeneRIF Predicted zscore
Set type: genes predicted for the term from their co-expression with genes already linked to it

Genes (40):
aop, CaBP1, Cap-D3, Cdc42, chic, CycY, Cyfip, Dscam1, egr, ena, Exo84, Git, Hem, kuz, LanB1, LanB2, LKRSDH, Madm, Mkp3, Notum, p115, Pabp2, Pat1, pigs, pnr,
pnt, ppk28, Ppt1, robo1, scf, SPARC, spi, Src42A, su(f), Swip-1, Tis11, Traf4, unc-5, Vang, zfh1

Gene list: embryonic hemocyte differentiation (GO:0035163)
